# PMC5364060-NIHMS808256-supplement-supp table1.xlsx-ST1a-LS Pathways Down - Genes-Unfolded Protein Response

Organism: Homo sapiens
Source: Enrichr library Rummagene signatures
Set type: gene sets mined from supplementary tables of open-access papers
Resource: https://rummagene.com/

Labelled down (35):
ALDH18A1 ATF6 CEBPG CKS1B CNOT2 CNOT6 DDX10 DKC1 EIF2S1 EIF4A2 EIF4G1 EXOSC1 EXOSC10 EXOSC2 EXOSC4 EXOSC9 HSP90B1 HSP90B2P HYOU1 IARS1 IFIT1 IFIT1B LSM1 NOLC1 NPM1
PARN PDIA6 POP4 SDAD1 SEC31A SRPRB TARS1 TATDN2 YIF1A YWHAZ

Study: PMC5364060
